# protein localization to membrane (GO:0072657)

Organism: Mus musculus
Source: miEAA, GO Annotations indirect mature

microRNAs (24):
- mmu-miR-22-5p
- mmu-miR-224-5p
- mmu-miR-26a-5p
- mmu-miR-375-3p
- mmu-miR-136-5p
- mmu-miR-3087-3p
- mmu-miR-362-3p
- mmu-miR-125b-2-3p
- mmu-miR-223-3p
- mmu-miR-329-3p
- mmu-miR-129-5p
- mmu-miR-324-3p
- mmu-miR-17-5p
- mmu-miR-694
- mmu-miR-181a-5p
- mmu-miR-297a-5p
- mmu-miR-669b-5p
- mmu-miR-19b-3p
- mmu-miR-340-5p
- mmu-miR-15a-5p
- mmu-miR-301b-3p
- mmu-miR-1298-5p
- mmu-miR-466i-3p
- mmu-let-7b-5p
